Pitt-Hopkins-like syndrome 2
Rattus norvegicus, Alliance of Genome Resources disease annotations

A syndromic intellectual disability characterized by developmental delay and intellectual disability with many patients also displaying infantile hypotonia and autistic features that has material basis in compound heterozygous or homozygous mutation in the NRXN1 gene on chromosome 2p16.3.

Identifier: DOID:0111332
Synonyms: NRXN1-RELATED SEVERE NEURODEVELOPMENTAL DISORDER-MOTOR STEREOTYPIES-CHRONIC CONSTIPATION-SLEEP-WAKE CYCLE DISTURBANCE; PTHSL2
Parent terms: is a autosomal recessive disease; is a syndromic intellectual disability; is a Pitt-Hopkins syndrome
Evidence codes: IEA electronic annotation

Associated genes (1):
- Nrxn1 (neurexin 1): implicated via orthology, IEA based on NRXN1 (Hsa)
